negative regulation of mitochondrial membrane permeability involved in apoptotic process
Rattus norvegicus, Gene Ontology annotations

Any negative regulation of mitochondrial membrane permeability that is involved in apoptotic process.

Identifier: GO:1902109
Synonyms: negative regulation of mitochondrial membrane permeability involved in apoptotic cell death; negative regulation of mitochondrial membrane permeability involved in apoptotic programmed cell death; negative regulation of mitochondrial membrane permeability involved in programmed cell death by apoptosis; negative regulation of transport across mitochondrial membrane involved in apoptotic cell death; negative regulation of transport across mitochondrial membrane involved in apoptotic process; negative regulation of transport across mitochondrial membrane involved in apoptotic programmed cell death
Parent terms: is a negative regulation of mitochondrial membrane permeability; is a regulation of mitochondrial membrane permeability involved in apoptotic process
Aspect: biological process
Evidence codes: IDA direct assay; IMP mutant phenotype; ISO sequence orthology

Genes annotated directly (6):
- Nol3 (nucleolar protein 3): involved in, ISO
- Mir106a (microRNA 106a): involved in, IDA (part of cellular response to norepinephrine stimulus; occurs in cardiac muscle cell) PMID:26265044
- Mir17 (microRNA 17): involved in, IDA (part of cellular response to norepinephrine stimulus; occurs in cardiac muscle cell) PMID:26265044
- Slc25a4 (solute carrier family 25 member 4): involved in, IDA PMID:22564366
- Acaa2 (acetyl-CoA acyltransferase 2): involved in, ISO
- Bnip3 (BCL2 interacting protein 3): involved in, IMP PMID:17980495
